# SMARCA1

Organism: Homo sapiens
Source: Harmonizome dataset Pathway Commons Protein-Protein Interactions
Set type: interacting protein
Association: protein-protein associations from low-throughput or high-throughput protein-protein interaction data
Measurement: association by data aggregation

SWI/SNF related, matrix associated, actin dependent regulator of chromatin, subfamily a, member 1. This gene encodes a member of the SWI/SNF family of proteins. The encoded protein is an ATPase which is expressed in diverse tissues and contributes to the chromatin remodeling complex that is involved in transcription. The protein may also play a role in DNA damage, growth inhibition and apoptosis of cancer cells. Alternative splicing results in multiple transcript variants. [provided by RefSeq, Sep 2013] (NCBI Entrez Gene Database, 6594)

Genes (181):
HADHA, HNRNPU, RB1, SMARCA2, ZC3H11A, RBBP5, SLC25A3, EED, HSPA9, UBC, HSPA6, UBA52, BPTF, NAT10, SUN2, NUP93, SF3B1, ALPI, NUCLEOLIN, MTA2, WDR5, TRIM28, SFMBT1, SMARCD1, INTS6,
IMMT, SIN3A, TFRC, RUVBL1, CPT1A, SLC27A4, TFPT, SLC25A4, DOCK8, SATB2, NUP205, WRN, HSPA5, MYBBP1A, DPY30, PGAP1, GPD2, RAB13, TMEM33, CTNNB1, SMARCE1, BRCA1, DDX41, GPAM, RPS3,
MRE11, NUMA1, HMGXB4, PRKDC, PPP1CA, ITGB1, RAD50, ENOX2, BAZ1B, E2F3, DDX21, MSH6, TNXB, GTPBP2, USP7, PRPF19, INTS3, SEC61A1, GRK5, H3C2, PGR, SUPT16H, ASH2L, SMARCA4, CTNNA1,
STT3A, SYNCRIP, SHOC2, ARID1B, PARP1, SETD1A, ATP2A2, CXXC1, NUP98, RHOT2, ACADS, DMAP1, CCDC9, NCAPG, EMD, MYO1B, DHCR7, RHOT1, TCERG1, NPLOC4, ADGRF5, NOC2L, MSH2, SLC25A10, SLC25A6,
AGPAT5, DHX9, RBBP7, SCD, DEK, RFC1, SF3B3, TECR, RCOR1, AHCTF1, CEBPZ, XRCC5, SMC1A, DDB1, AKAP8, PCLO, KRT14, BLM, ATAD3A, BACC1, SMPD4, KRT9, XRCC4, TCF7L2, NOTCH3,
IMPA1, SP1, DDX5, SLC16A3, ZNF300, RPS27L, DHX33, HELLS, ZNF148, PMM1, KRT1, SLC2A1, MYO1C, IMPDH2, ALB, BTAF1, NOLC1, ZNF462, PCNA, POLR1A, RBSN, KAT2A, EEF1A1, ADNP, TRIM23,
XRCC6, NDUFS1, L3MBTL3, HDAC2, AFG3L2, EFTUD2, KMT2B, SLC25A5, SMARCC1, POLG, RBBP4, MCM2, CLASP1, H3-3A, LBR, SMARCA5, MSH3, SMARCC2, MYO6, LMNA, USF1, INTS5, ATP1A1, LRPPRC, HLTF,
NAP1L1, KDM1A, HCFC1, ZBED4, MATR3, TRRAP

Link: http://www.ncbi.nlm.nih.gov/gene/6594
